GO0004126 cytidine deaminase activity
Mus musculus, miEAA, miRWalk GO mature

microRNAs (5):
mmu-miR-155-5p, mmu-miR-149-5p, mmu-miR-30b-5p, mmu-miR-19b-3p, mmu-miR-181b-5p
